Saguinus labiatus: curated Gene Ontology annotations
Source: UniProt-GOA
Evidence codes: ISS sequence or structural similarity

Golgi apparatus (cellular component, GO:0005794)
- PCSK9 (Proprotein convertase subtilisin/kexin type 9): located in, ISS

P-body (cellular component, GO:0000932)
- TRIM5 (Tripartite motif-containing protein 5): located in, ISS
- APOBEC3G (DNA dC->dU-editing enzyme APOBEC-3G): located in, ISS

axon (cellular component, GO:0030424)
- PRSS12 (Neurotrypsin): located in, ISS

cell surface (cellular component, GO:0009986)
- PCSK9: located in, ISS

cytoplasm (cellular component, GO:0005737)
- TRIM5: located in, ISS
- PCSK9: located in, ISS
- APOBEC3G: located in, ISS

cytoplasmic ribonucleoprotein granule (cellular component, GO:0036464)
- TRIM5: located in, ISS

cytosol (cellular component, GO:0005829)
- SNCA (Alpha-synuclein): located in, ISS

early endosome (cellular component, GO:0005769)
- PCSK9: located in, ISS

endoplasmic reticulum (cellular component, GO:0005783)
- PCSK9: located in, ISS

extracellular region (cellular component, GO:0005576)
- SNCA: located in, ISS

late endosome (cellular component, GO:0005770)
- PCSK9: located in, ISS

lysosome (cellular component, GO:0005764)
- PCSK9: located in, ISS

membrane (cellular component, GO:0016020)
- SNCA: located in, ISS

mitochondrial inner membrane (cellular component, GO:0005743)
- COX5A (Cytochrome c oxidase subunit 5A, mitochondrial): located in, ISS

nucleus (cellular component, GO:0005634)
- TRIM5: located in, ISS
- SNCA: located in, ISS
- APOBEC3G: located in, ISS

plasma membrane (cellular component, GO:0005886)
- PRSS12: located in, ISS

ribonucleoprotein complex (cellular component, GO:1990904)
- APOBEC3G: part of, ISS

synapse (cellular component, GO:0045202)
- SNCA: located in, ISS

apolipoprotein binding (molecular function, GO:0034185)
- PCSK9: enables, ISS

chromatin binding (molecular function, GO:0003682)
- CITED2 (Cbp/p300-interacting transactivator 2): enables, ISS

copper ion binding (molecular function, GO:0005507)
- SNCA: enables, ISS

cytidine deaminase activity (molecular function, GO:0004126)
- APOBEC3G: enables, ISS

identical protein binding (molecular function, GO:0042802)
- SNCA: enables, ISS

low-density lipoprotein particle binding (molecular function, GO:0030169)
- PCSK9: enables, ISS

pattern recognition receptor activity (molecular function, GO:0038187)
- TRIM5: enables, ISS

transcription coactivator activity (molecular function, GO:0003713)
- CITED2: enables, ISS

transcription corepressor activity (molecular function, GO:0003714)
- CITED2: enables, ISS

ubiquitin-protein transferase activity (molecular function, GO:0004842)
- TRIM5: enables, ISS

very-low-density lipoprotein particle binding (molecular function, GO:0034189)
- PCSK9: enables, ISS

activation of innate immune response (biological process, GO:0002218)
- TRIM5: involved in, ISS

adrenal cortex formation (biological process, GO:0035802)
- CITED2: involved in, ISS

defense response to virus (biological process, GO:0051607)
- APOBEC3G: involved in, ISS

exocytosis (biological process, GO:0006887)
- PRSS12: involved in, ISS

low-density lipoprotein particle receptor catabolic process (biological process, GO:0032802)
- PCSK9: involved in, ISS

middle ear morphogenesis (biological process, GO:0042474)
- GSC (Homeobox protein goosecoid): involved in, ISS

neural crest cell fate specification (biological process, GO:0014036)
- GSC: involved in, ISS

positive regulation of DNA-templated transcription (biological process, GO:0045893)
- CITED2: involved in, ISS

positive regulation of MAPK cascade (biological process, GO:0043410)
- TRIM5: involved in, ISS

positive regulation of canonical NF-kappaB signal transduction (biological process, GO:0043123)
- TRIM5: involved in, ISS

positive regulation of male gonad development (biological process, GO:2000020)
- CITED2: involved in, ISS

positive regulation of peroxisome proliferator activated receptor signaling pathway (biological process, GO:0035360)
- CITED2: involved in, ISS

protein K63-linked ubiquitination (biological process, GO:0070534)
- TRIM5: involved in, ISS

regulation of animal organ formation (biological process, GO:0003156)
- CITED2: involved in, ISS

regulation of lipopolysaccharide-mediated signaling pathway (biological process, GO:0031664)
- TRIM5: involved in, ISS

regulation of neuron apoptotic process (biological process, GO:0043523)
- PCSK9: involved in, ISS

response to estrogen (biological process, GO:0043627)
- CITED2: involved in, ISS

response to hypoxia (biological process, GO:0001666)
- CITED2: involved in, ISS

sex determination (biological process, GO:0007530)
- CITED2: involved in, ISS

transposable element silencing (biological process, GO:0010526)
- APOBEC3G: involved in, ISS
